# MP_ABSENT_HINDLIMB

Organism: Mus musculus
Source: MSigDB 2026.2.Mm, Mammalian Phenotype Ontology

absence of the projecting caudal-most paired appendages of an animal trunk, used in particular for movement and grasping; usually denotes the legs or back limbs in mammalian species

Members (5):
Fgf10, Fgfr2, Shh, Trp63, Wnt3a

Exact source: MP:0000557
